G-protein gamma-subunit binding
Homo sapiens, Gene Ontology annotations

Binding to a G-protein gamma subunit.

Identifier: GO:0031682
Synonyms: G-gamma protein subunit binding
Parent terms: is a protein binding
Aspect: molecular function
Evidence codes: IDA direct assay; IPI physical interaction

Genes annotated directly (2):
- GNB5 (G protein subunit beta 5): enables, IPI with GNG2 PMID:12606627; IPI with GNG13 PMID:12606627
- PLCB3 (phospholipase C beta 3): enables, IDA PMID:37172014
